# ZNF740

Organism: Homo sapiens
Source: Harmonizome dataset JASPAR Predicted Human Transcription Factor Targets 2025
Set type: transcription factor
Association: target gene-transcription factor associations predicted using known transcription factor binding site motifs
Measurement: association by computational motif search

zinc finger protein 740.  (NCBI Entrez Gene Database, 283337)

Genes (2500):
ZNF200, TUBGCP2, NFATC1, LRRC4B, WIZ, CTAG1B, PTPRN2, TMEM253, CHD6, TCF3, SHANK3, TTLL12, EEFSEC, ZNF480, PCBP3, MIA3, GTPBP6, BEX2, OLFM2, RNF212, SHANK1, DCHS1, KLHL21, PAOX, GDF11,
DHRSX, RHOXF2, LRIG1, PATZ1, TBCD, B4GALNT4, MAZ, MAOA, ASMTL, COL6A1, POLR2J3, SEMA6B, ENTPD8, PANX2, FIGNL2, HCN2, USF2, ZBTB2, HOXC10, MAGEA1, TLE2, SUN1, CBX2, UNC13D, KLHL26,
LNX1, HMGA1, RUVBL1, ZBED1, CHCT1, SLC75A1, DUX4, IGLON5, LOC102724560, NRXN2, LRRC3, TDRP, ZBTB18, RPH3AL, TCF7L2, ABL2, NONO, SLC39A13-AS1, C1D, CHTF8, DERPC, H2AB2, NUCKS1, ZNF846, PRSS33,
PNMA6F, ZNF787, PRKAR1B, FBXO36, SCYL1, SEC16A, ELFN1, ZNF703, CFAP410, SSC5D, CST3, KDM5B, HMGN1, NCAPH2, RAD21L1, SPDYE10, TNIP2, POTEF, LAMC1, CACNA1H, ZBTB12, MEMO1, BRD10, SYNCRIP, LRFN1,
KCNJ11, UBXN6, ADGRB1, ADCY6, ATRX, ZNF784, CLASP1, FBXL16, ISYNA1, SHD, MAPK3, PRICKLE1, ZBTB22, GLB1L2, TAL1, RCAN2, SH3BP4, NOTCH3, AGPAT3, LOC102724428, ASPG, PPP3CA, MAP3K9, PDGFA, ELF2,
UBIAD1, GPR173, CDH15, ALKAL2, PHF23, RAB3B, MCF2L, CHKB, SYCP2, USF3, ZSWIM9, MTRR, POFUT2, RBFA, UBQLN4, GPR153, AEBP1, PER3, RFPL3, TMSB15C, ASAP3, AKT2, ETF1, MECOM, TMEM59L,
CT45A8, BCOR, TMEM87B, SMAD7, GALNS, HNRNPC, GRIPAP1, RASA4, RASA4B, GAL3ST3, GPSM1, CREBBP, SH3D19, CSNK1D, CDKN2A, TMEM255A, PACSIN2, FMNL3, RCOR1, STRN4, HSPG2, DLGAP3, RPUSD1, USP22, AXIN2,
XPO1, GPRIN1, GALNT9, STX1A, CMIP, ARHGAP35, CTAG2, FAM168A, FADS6, KCNH2, IFT25, TMEM200C, H4C15, DENND4A, MMP23B, MFSD12, TMUB1, BAIAP2, CRLF1, JAZF1, PRDM10, KHSRP, HNRNPR, CBX4, CCNQ,
AGPAT4, ACTRT3, C3, TRPM5, KCNQ1, MAP3K12, KMT5B, RASGRP2, B3GAT1, RORA, SCT, SDC1, CELF3, ZBTB7B, SMIM1, KCTD11, JAKMIP1, CEP170B, NMT2, TCN2, PES1, PLEKHA7, PITPNM3, SEMA7A, TCEA2,
GATD1, PPP1R1B, CSNK2A2, ORC4, DOCK11, DIRAS1, BCL11B, LAMTOR3, NAA38, BLACAT1, EPOR, MAP1LC3B, GNG7, ANHX, NCOA3, PRR20E, LRRC27, ZFR2, BRD4, UNKL, USP12, ASTL, SH3PXD2B, CTXN1, SEL1L3,
LGALS12, POGZ, SALL1, DYRK1B, SLC17A7, RSRC1, LONP1, FOXP4, DBN1, ANKRD50, ATXN2L, WIPI1, CDYL2, GNG4, DKK3, LRRC42, GPC1, MEAF6, ACTN1, PPP1R1A, UFSP1, ZNF395, NPIPA8, FN3KRP, SUSD6,
ZZZ3, CPNE7, FOXP1, PNPLA3, FBXL3, NOSIP, CALY, YWHAE, SRCIN1, SHC2, CACNB1, WNT6, DUSP13B, RSPO3, L1CAM, DDX6, ATXN1, ADGRL1, SAMD1, DDX19B, AARS1, COL5A3, CFAP90, DPEP2, ELFN2,
HNRNPA2B1, TULP1, SULT4A1, FEM1C, PEBP4, NTNG2, SMARCA1, ASIC4, CBLN1, KLF16, CIZ1, SEMA5A, ACVR2B, ACADVL, IFI27L2, STK32C, DCUN1D3, ERI2, ANKRD36B, DSC3, MC5R, HYOU1, COX6B2, COG1, MYL9,
NOTCH1, ATOSB, EMD, AHDC1, EP300, RAB11FIP4, FAM171A2, DAPK3, DACT3, SLC25A23, EHMT2, RAB40B, LY75-CD302, FKBP8, MYBPC2, CACFD1, FAM9A, WDR81, FHIP1A, CYRIA, CAPZB, ZNF629, CCNI, HRH3, RGS19,
OPRL1, RAB29, PUS1, NSD3, SETD5, METRNL, KMT2C, COX6A2, ZNF148, CXCR3, PLEC, PMF1-BGLAP, RGS17, PCSK1N, ENTPD2, MRPL41, ID2, NAB2, INTS3, EEF1A2, SPPL3, PIK3R1, STAU1, VANGL2, ONECUT2,
KNDC1, NTRK3, RFPL2, SAP130, STX6, ZBTB9, SOCS3, GPR155, NRAS, KCNH8, FAM131B, GRIN2B, ZNF768, LPAR1, DOK7, LMX1B, ANKRD36C, ZBTB20, MAPKAPK2, NTN3, TRERF1, UPF2, AKT3, HSF4, PIP4K2B,
SOX1, PLIN3, MAB21L4, PPP4R1, MERTK, PMEPA1, PNMA6E, SLC6A20, ABHD12, SCAMP2, MAG, ZDHHC11B, LAMA1, PNCK, IGF2BP1, STON2, RPS6KA3, RIMS3, SELENON, SLC30A3, SMIM10L2B, CDKN2D, CLOCK, LMNA, UBE2Q1,
POU3F3, DUSP4, GJA4, NLGN2, CHRND, VCY, SLC26A1, PCDH1, SNAI1, MARCHF9, SKIDA1, GRID1, PHF13, MKNK1, MOB3C, SPATA31A6, LSM14B, RAMP3, TSNARE1, CTNNAL1, MYO9A, LMNB2, PCBD1, TSEN54, BMP2K,
RIMS2, UNC119B, C1QTNF5, CRTAC1, IFT46, SOX18, CHRM1, LAMTOR2, GINS1, CLSTN1, RGS12, MBD5, DCAF1, NLRP3, CERS6, JMJD6, TTC9, ZFYVE1, MYO18A, MAPK11, SNTG2, SLC12A7, SSBP2, SMURF2, C2CD4C,
PHF21B, QSOX2, HOXB9, SUMO2, SDK2, RNF208, FOXO6, RAP1GAP, TRPV4, ZIC2, ENO3, STX5, ITGA5, SPAM1, OGFOD3, HEXD, NXN, CACNA1S, CASKIN2, LINS1, CHST1, TCFL5, FAR2, ATP6V1E2, IRS2,
SEMA4G, LOXL4, ARID3B, MYL6, FAM217B, ARHGAP39, PSMD13, SIRT3, INPP5A, ATP4A, ZMYM3, PCGF3, TMCC1, ARL4C, SMIM44, RNPC3, BATF3, COL18A1, CTDSP2, CAMK2G, RAVER1, SCUBE1, SLC34A3, SCX, TJP2,
PIM2, SLIT3, HSPA1A, ARID4B, DIDO1, FARP2, MEX3A, FLRT1, BEGAIN, KANK2, KCNJ4, MARCKSL1, MNT, DCAF5, STK32A, HRNR, CDK4, FAM110C, TAF5L, LY6H, CELSR3, HELZ2, ACAN, PTPRN, PRR12,
TMEM120A, ZFP36L1, REEP6, VPS9D1, ADD2, PPP1R2B, TEAD4, MSI1, ZSWIM6, FGF3, PBX2, FRRS1L, SDC4, MEX3B, NUMBL, CACNA2D3, POLR1A, DRC4, HOXC6, CUX2, CYP27C1, POTEB3, GRIFIN, PPIP5K1, ARMCX2,
DSCAM, ASMT, DGLUCY, HR, VKORC1L1, PLA2R1, EPHB4, RPL7A, MED22, KCNQ3, WNT10A, BICDL2, KIAA0930, CD63, ICOSLG, ZNF592, VEGFB, LRRC75A, PDGFC, SNX33, SP7, DNMT3B, TLCD2, ATXN10, MEX3D,
ERCC8, NDUFAF2, ZNF385A, GRIK5, RGS9BP, RASSF3, POU6F1, CNOT12, DDN, PDE4C, LYNX1, PALM, SMAD9, KMT2B, ATXN7L3, SHISA9, PLAG1, MIS12, DERL2, NFYB, SHANK2, AGRN, DIPK1C, HDHD3, LRCH2,
PNMA5, CHIC1, ZNF274, CT45A7, KLF15, HAND2, FBXL14, HOOK1, WNK1, IRF2BP2, ZNF337, EDF1, MTCH1, FOXP2, MACIR, KLHL14, USP49, MEGF6, RAD21, AUTS2, TRPM4, HDGFL3, KCNK13, GLS2, EPHB2,
NFE2, COPZ1, DLK2, EDN3, PGBD5, GK, SLC17A5, PIEZO1, PRSS51, HSPA1L, URB2, ATG12, RMI1, ELOVL6, ICAM5, WNT7A, USP35, SLITRK4, RELN, PAXIP1, ST8SIA3, PCSK4, SPTBN1, MOSPD2, NOL4L,
SP9, MAP3K1, GPR143, SHROOM2, LCORL, DPEP3, MBOAT2, REV1, SLFN11, IQANK1, ADAM11, RHPN2, ZNF333, ADGRE3, GAPDH, LOC390937, BCL6B, ABCD1, KCND3, AP1S3, CDON, SYT13, KIAA0753, TXNDC17, WNT4,
IQSEC2, NCALD, RAB6B, S1PR2, PSME4, DOP1B, NKX6-2, GEMIN7, TCL1B, KCNH6, ILRUN, TMEM18, CFAP20, NKX2-1, ARF3, TXNL4A, MYZAP, LHX9, AMH, MAGEA2B, CRACR2B, HOOK2, CD99L2, FRMPD3, SYT6,
DNAAF3, CPLX1, KCNIP2, ENAH, SLC41A1, SEPTIN6, TEX22, ZNF384, CAMKV, KMT2A, ZNF521, ID4, E2F8, CFP, MMP11, CREB3L4, NALCN, TMEM44, MYCBP2, NCOR2, POLR2J, FANCB, CEP72, AK3, DGKD,
PCYT2, DMPK, WNT7B, PLCD1, PXDN, AQP5, EGLN3, DBNDD1, LYPD2, SLC25A1, SLC1A2, NR3C2, MED26, LPAR2, CCDC102A, TAOK3, MYO1E, FGF22, HOXA4, CDH2, PHLDA2, ZEB2, MRPL38, SOX9, FAM241A,
DLL3, ASH1L, MSTO1, ZFP36, MAGEA3, WDR1, MEIS3, GPANK1, TMEM271, AMER1, SYNGAP1, OVOL2, PRKCZ, NPAS4, SLAIN1, AIFM3, CHRNB4, PYCR3, RHEB, CT45A10, TMEM256, ELAVL3, IFITM5, SP4, PRSS56,
VEZF1, CCDC158, PRDM8, AMDHD1, EGR3, POLR2A, VDR, PEG10, SGCE, KLK1, TIE1, RARRES2, TMEM141, FBXO41, ABI1, RGL2, EPB42, SLC38A2, YBX2, UBR5, SYT15, TMTC4, VPS26B, EML2, CAMSAP1,
CRLF2, FBLIM1, RAPH1, ARHGDIA, GGN, PAXX, NCAPD3, PRKCA, GLI2, KLF12, CLTCL1, TMTC1, PPAN-P2RY11, INSR, CASZ1, TCEAL6, CPNE1, KLHDC3, KAT2A, RRBP1, BCORL1, CEP95, ULBP3, CASKIN1, KRTAP10-11,
TMPRSS9, TELO2, ASAP1, ULK4, GPR161, SIRT5, LGALS7B, ITIH5, FNDC5, DOK4, TCEAL5, NAPB, SLC4A1, SIVA1, RHOG, NPTX1, ALS2CL, KREMEN2, ELL2, ZIC1, CDIP1, TMEM184A, CNRIP1, CEND1, DLX6,
KCTD7, SHB, CACNG2, CNTN4, MLLT3, PABPC1L2B, DPYSL4, SAMD14, CHCHD10, DHX15, CPT1B, TUG1, PDLIM7, NEFH, SHISA6, UNG, RCC2, MAPK8IP2, TTC9B, CHST15, KCNC2, CTDSPL, KCNT1, TSSK3, SCAF1,
CSRNP1, PPP1R9B, EPHA6, PEA15, ST20-MTHFS, HMGA2, SEC14L3, SIN3A, FKBP5, ANKRD33B, CWC25, GMFG, DTX1, PXMP2, POLE, PKP3, PLA2G2C, MSL3, RFX7, SLC6A4, FAM193A, CLPX, VIPR2, LARP6, COL11A2,
ANKRD13B, BLCAP, ABHD17B, C1QTNF8, DZIP1L, FOXJ1, LRRC23, IER2, STX10, SLC29A2, FKRP, SSX2IP, B3GAT3, USP54, PTGER4, USP28, FAM171A1, TM6SF2, USP36, SAMD4A, PYCR2, PFKL, ARFGEF1, GFI1, EIF3J,
HMX3, BID, ACYP2, MED13, KCNC3, SLC25A6, TMSB15B, SPOP, TEC, CLINT1, TMSB10, PPIE, ARPIN-AP3S2, HID1, GUCY1A2, RLBP1, KRT9, IGF2BP2, TMIE, FOXL2, SFMBT1, UNCX, EZH2, AP4M1, TRMT61A,
TIMP2, RBM24, LPCAT4, KCTD15, CNKSR3, TMED1, PTGIR, SV2A, OTUD7A, CAPRIN1, STAG3, ZNF16, FUT7, NME3, LHX1, KCTD21, DAXX, RFFL, PCBP1, PIANP, CHST9, WASF1, FAM89A, NFKBIA, APCDD1,
NUMA1, ESRP1, ANKMY1, RMND5A, ZBTB4, MB21D2, TRIO, FOXO1, DPCD, TNNI3, ZNF316, DGKE, GNG13, ADCY9, FBXW7, PTGER1, NANOS1, SYNRG, POMGNT2, ELMO1, CDX1, KANSL1, ISY1-RAB43, HSD17B4, TAF9,
AK6, HP1BP3, RBFOX3, ACE, SEC63, ZNF362, NTAQ1, WRNIP1, SOX2, COPB1, SGCB, TOX3, CDK6, TMEM240, COBL, KMT2D, RBFOX2, ADAMTS7, IGSF3, BTBD2, FDXR, TUBA4B, HSP90B1, HDAC5, ALKBH6,
LRRC59, CCDC40, ANKRD11, DAZ3, DAZ1, TSPAN9, CCDC38, PHYKPL, RBPJL, LRRC4, SMG1, FBP1, NIPBL, ST3GAL2, MFAP4, NEMP1, DHRS3, HS3ST6, BCL3, DDIT4L, SYNE3, FXYD7, FOXL2NB, NFAM1, SVIP,
SBNO1, DAND5, FAIM2, RFX4, PRAG1, OTUD4, GIGYF1, SRMS, CKM, FLNC, NUFIP2, DLEU7, CDC40, HCST, P3H4, ECHS1, MEGF8, GALE, COL8A1, CYB561, NCOA2, TMEM160, RUNDC3A, ELOVL2, TPPP3,
LYNX1-SLURP2, TIPE1, CCND1, CBFA2T3, AFAP1, LRRC3C, KCNH3, RNASET2, MED13L, BHLHE41, XKR7, BHLHA15, CCER2, CDC42BPG, BARX1, FXYD3, MAOB, CHML, BPTF, SPRED3, GPR162, PARD6G, KPNA1, RAB22A, CSNK1G1,
PDE9A, NIPSNAP1, PRR5-ARHGAP8, INSM1, ARMCX6, EPB41L2, H3C13, SETD1B, ATP9A, USP13, ZHX1, BAIAP3, MSRB1, CAMK1D, ZCCHC24, TLE5, SPTAN1, LRRC37B, SCAI, EHMT1, USP34, RARG, ACOT7, ATG16L1, PANK4,
LAPTM4A, ZMYND10, PHACTR2, NDUFB8, RAB20, LAMA5, ZFPM1, RHOD, STAC2, OLFM1, DENND4C, PTPMT1, LILRA6, HOXC8, MROH6, AK7, HNRNPF, ADAMTS4, H3C7, PPY, KRABD3, SPG7, PRKG1, TREX2, SH2D3A,
TBC1D16, TMEM52, MIXL1, TEX28, TKTL1, LTBP3, ALOX15, DOCK6, FBN3, DPYSL2, PNMA2, COMMD3-BMI1, SLC35D3, CACNG8, STAC3, ZDHHC20, MZT2A, TCEA3, EHBP1L1, STON1-GTF2A1L, CADM4, GPC2, NGB, DHFR, ATP2B3,
GFPT1, GPR52, TMEM61, DHCR24, SCML1, PLXNB1, SLC16A6, WIPF1, MMEL1, PRXL2B, PPHLN1, YAF2, DPPA2, EIF4EBP1, FKBP10, BBLN, GRM2, PTCH1, PRR36, NKX3-2, HYAL3, NAA80, YWHAZ, SMIM17, HES4,
FBXO47, SLC6A3, NCKAP5L, BRCC3, RELA, HACD1, FAM90A24, KIAA1958, SAR1A, ETFB, FKBP1B, RBX1, NUAK1, HNRNPL, HSPBP1, CHTF18, RING1, STX1B, RILPL1, KLK6, SCAF4, PRKCE, USP9X, ARCN1, UBE2E2,
GATAD2B, FBRSL1, ANKRD60, NXPH4, CORIN, SCO2, STK10, ATP8B2, HOMER1, PRND, STARD13, MBIP, KIAA0040, BRD1, GNL1, CATSPERQ, STK40, MCOLN3, FANCI, LIMD2, NUDT16, RHBDF1, SDK1, PRPH2, TTC7A,
TANC2, ABCB10, RCOR2, FTSJ1, PHF10, AK8, ANXA6, GNA11, TRIM8, PITPNM1, RAP1GDS1, MLXIPL, SAMD10, EMX1, SLC1A4, TSTD1, DNLZ, SLC25A37, MMACHC, FAM219A, CBL, TNFRSF4, MTUS1, UBL4A, RAB11FIP1,
PEMT, SOX15, PPIG, NTSR2, RGS11, IL11, ANTXR1, CENPT, HHIP, TMEM175, GAK, RET, TLCD3A, NPPC, S1PR5, CCNE1, PTPN3, PALM2AKAP2, RNGTT, GPR68, ZMIZ2, METTL27, KLF10, TFE3, TNXB,
PLEKHG2, SORCS3, LRATD2, AP3D1, RASGEF1A, STMN1, DLGAP4, RGPD6, ZNF652, KRI1, TGIF2-RAB5IF, TRIM3, POTEG, DNAH2, TCF20, AMFR, DUSP13A, TMBIM6, GPBP1, MSMO1, STK39, KLK5, SH3BP2, PHF2, MTDH,
WNT11, CLDND2, IL2RG, KPNA4, CSK, DDAH2, MARF1, WDCP, SPNS2, FOXD2, PHIP, ALOX15B, GPRIN2, USP46, UBE2G1, PGRMC2, CCND2, DICER1, SYT2, FOXJ3, SLC24A3, NYNRIN, PSD2, RAD17, BRME1,
DRC3, FAM90A12, SIM2, DRD2, MKLN1, PTPRS, IFI30, TENT4A, PRKAA1, MEF2D, AHNAK2, FLT4, CDK17, MAGEA12, CSAG1, IRS1, ZNF524, MELTF, POTEE, DOCK10, RCAN1, TIGD5, SBF2, ZNF236, E2F2,
TMEM130, SRRM4, CISD1, MRPL30, RENBP, FGFR2, ST6GAL2, JAM2, MARCHF6, BEAN1, H6PD, TTC28, STX2, OSR1, PDLIM1, SYT3, ERO1B, TONSL, MYBPC3, RICTOR, BAK1, GLTP, GAB2, NOVA2, FBXO3,
FGR, APH1A, POLG2, CYTH1, CDK19, SMCO4, KCTD17, NFKBIE, DTNB, CDK13, TMEM88, STAU2, SYT5, PAQR7, SPIN2B, NKX2-8, CYBA, VPS26C, LBHD2, RTN2, PLEKHF1, FAM120A, TCF7, PRICKLE4, HLA-DMA,
KCNK10, BCKDK, CHRNE, MEIOC, ZNF124, ZBTB7A, SPRY4, PHLDB3, TSHZ3, ZNF496, LGI2, HDAC8, SLC12A9, SBK2, SMARCD2, ATF6B, C1QTNF6, PLCB2, DNMT3A, NAPSA, ZNF644, VEGFA, SLC12A4, TGFBRAP1, CCN3,
PIGQ, NHLRC4, SPIN3, BRSK2, MINDY4, KCNQ2, MARVELD1, YPEL2, PPP1R35, IRF2BPL, ADCYAP1R1, EPN1, NDE1, ZBTB45, ATP2B4, KRT1, FGF21, COIL, TPSG1, SNED1, EPHA8, CCDC92B, LRTOMT, LRRC51, NACC1,
CCDC60, DUSP2, PPM1J, TFAP4, FAM236C, DZIP1, ADAM33, ATXN3, HIP1, CHRM4, DUSP16, SUPT3H, BCLAF3, LCAT, FOS, VCY1B, ZYX, MYCL, IL1RAPL1, SLC4A7, NMNAT3, CACNA2D2, GNPDA1, CBX1, ARRB2,
DEDD, CHCHD7, H2AZ1, FAM131C, ACVR1C, CACNA1G, HDAC7, TOM1L2, MAP4K5, CADM3, ZBTB39, GINS2, LHX3, ZNF605, CHFR, FST, PLAGL1, PHF21A, RBM15, GADD45B, DHH, EVA1B, EPPK1, RHOBTB1, C1QTNF12,
LRRC45, SPATA31A7, SPATA31A5, HCN1, SSH1, MYOG, PPP1CC, SHKBP1, CD164L2, NHEJ1, MOCOS, SPPL2A, FGF19, CABP7, ARVCF, ELAVL1, PRDM12, CHST14, TENT5A, GNAQ, PTBP3, TPPP, DUSP8, BCL2L12, CRHR2,
ADM2, AGPAT2, DLL4, LRP6, POLR2E, KLF13, GALP, CSNK1E, TUB, RBM47, FIZ1, ADAMTSL5, IRF4, TNFSF4, UNC79, BTBD7, MICALL2, SLC45A4, RRAD, SYP, RBM12, TOX4, QRICH1, AOC3, PSMG2,
SRSF2, SNRPD3, GUCD1, GNAZ, NALF1, GGA1, ABCC3, PYY, NAGS, EZH1, TOLLIP, CR1, GDPD5, APOE, MMP15, IFT81, ATP5F1D, POLK, GGCX, GPHRA, PRAME, COL7A1, VAMP8, OTOF, ZNF318,
LRPAP1, RRAGD, NRG3, SPMAP2L, HOXC13, ADAM17, GCNA, TPBGL, CORO1C, NBEA, SAMD3, TMEM200A, PKN1, DNAJC14, TNNT1, PLPPR2, DUOX1, SIAH3, MSH3, CALB2, BDNF, PPIC, LMBR1, OMA1, UBE2M,
ANKRD18A, COLQ, MPC2, FTL, FBXL15, PPP2R2A, ASCL1, MDGA1, SLC10A3, SDC3, COLEC12, PPFIA2, MMP28, NKD1, ASIC1, STYK1, CA14, KRT17, DIPK2A, POLR2F, HUNK, TUBB2A, PANO1, FCER2, PPP1R1C,
TEX9, CFAP206, TRA2B, KCTD9, TFR2, ADAMTS10, FCHSD2, PLPP2, ANXA11, NEDD8, NEDD8-MDP1, AP3B2, RORB, ARHGAP20, MYDGF, PDGFRA, SPATA12, FADD, ZNF792, LHX6, BAG6, HMGCL, TEX54, TSPAN14, ZNF557,
MBD3L3, MYCBPAP, NANS, IGDCC3, LRRFIP1, PLCB3, SLC25A25, FAM167A, XK, CXCL12, LSM5, AVL9, RASGRP4, CX3CR1, UPK2, ZNF827, RBM10, SH3BP1, NHLH1, ATP5PD, KLHL5, JSRP1, FNBP1, CFAP45, SLC44A4,
SOBP, MEGF10, EDA2R, FZD2, ERGIC1, SOCS2, APBA1, PATL1, HOXB3, HOXB6, PDZD2, WNT3A, CEP131, ZNF443, URGCP-MRPS24, RAB2B, RALGDS, TRIM33, ADM5, SFTPA2, SNX14, TSHZ2, RAPGEF5, FOXA1, SLC39A11,
BNC1, ATP8B3, DIPK1A, KCTD10, UBE3B, PSME2, BCAN, PBX3, PPP2R5A, KATNAL2, SLC22A23, DIPK1B, TMC6, PATJ, MYBPH, AP1G2, MAP3K2, SFXN3, GPRIN3, UBE2W, EP400, SMKR1, PKN2, ZC3H7A, GRHL1,
ING3, IGF1R, SLC25A29, HDDC3, PKMYT1, SPRED1, KDELR2, SNAP91, PITHD1, CEP55, TEDC2, NMNAT2, PHKA2, KCNC4, SLC25A22, PPP1R14B, SPIB, SEPTIN1, CLCF1, TPTEP2-CSNK1E, SRSF4, ZBED4, MCRIP1, COL11A1, XPO6,
WDSUB1, RFX8, R3HDM2, SMAGP, ARHGEF25, PRODH, HLA-C, HPN, ERLN, P4HA3, NCBP3, CEP43, TMEM132B, PIP4P1, COL8A2, CLUL1, ALX4, MYH9, ULK3, MANEAL, RAPSN, DISC1, EML3, LDB2, TRABD,
TPTE, KPRP, CHURC1, KHDRBS1, LGR4, QKI, BRWD3, MRPL34, DOK6, ANP32A, MAX, SPEF1, MAGI3, BCL7C, FAAP20, NHS, IRF2, UBE2H, NPAS2, GIPC1, CPSF7, SDHAF2, IRX4, PTCHD1, ULK1,
RASAL3, GID4, DENND1B, INO80D, LMAN2L, SLC8A2, MYORG, DOK2, DRC11, YIPF2, TIMM29, SH3BP5L, MYLK3, CHI3L1, PTGIS, CD55, B3GALNT2, LARP4B, EXPH5, CASTOR2, TMEM51, SLBP, EEPD1, PDE5A, SCARF2,
UNC93B1, FBXL8, TNFRSF25, SAT2, AJAP1, EIF4B, TNRC18, SALL4, INTS10, ERAP1, MOB1A, ZBTB17, ADRA2C, UBASH3A, TMEM237, ETV2, ERFE, TXNDC5, CCDC88C, AP2S1, ARHGEF17, PDZK1IP1, POC1B-GALNT4, INO80, FYCO1,
SLC39A3, RNF31, NOL4, SACK1F, MIER2, PSMB10, APBB1, ZNF367, SS18L1, KCNH4, TCEAL8, ARRB1, KEL, LCN12, GTF2IRD2B, TBC1D24, BAG1, SFMBT2, PROKR2, NECAB3, CIMAP1B, ITGB2, ZNF275, SHISA5, FANCE,
UBTD2, MRPL24, TRIM29, TIGD2, FAM13A, B3GNT9, GALK1, CGB7, CYTH3, PRELP, SP3, SGSH, TMEM181, PGP, ASPHD1, EVL, B3GNT2, NUP153, TAF6, ARHGAP21, FRS2, YLPM1, IARS2, SIX5, SDHA,
CCDC127, SLC43A2, RAN, GPR157, ABCA4, HMX2, ZSCAN30, HNRNPD, FAM241B, CAVIN1, ACSL3, SDCCAG8, CCDC9B, GAD2, DMTN, TMEM177, NPAS3, CRYGN, SLC20A1, GDNF, GNG8, TANGO2, RPL8, MPPED2, HIVEP3,
VGLL2, CPAMD8, FAM90A11, ZNF260, MMP24, HDAC10, CBX6, LOXHD1, TPRG1L, LAGE3, YIF1A, ACVRL1, B4GALNT1, GFY, PTH2, FSTL1, SLC43A1, MPP3, CLIP3, MCOLN2, NHERF1, SLC15A3, TOB2, TRIM6-TRIM34, SVIL,
MXRA7, APCDD1L, GRINA, COL4A3, TTBK2, TIMM17B, POTEI, RIC1, KIF21B, EPHA2, ELL, DCTD, WDR37, OLA1, ZFAT, AP1S2, TRMT2A, TSEN34, ZNF667, VSTM4, RXRB, UBE2L6, SEMA4D, CTSH, RNF44,
CREM, CUL2, ATAD3B, YPEL4, PPM1H, ZNF296, TARS2, AIDA, ATRAID, FBN1, AMZ2, GFRA2, SPIRE1, FBL, HDX, TMEM41B, MED16, SORCS2, IFFO2, MAGEA4, XKR6, ZMAT1, PHF12, PRAM1, TMEM187,
NT5C, MAFG, TMEM70, ELOC, ATP6V1C2, SAE1, PANK3, ANO9, RBM38, MACROH2A1, NBPF20, SLC32A1, ZFHX2, THTPA, ADAR, SMYD3, HUWE1, MMD2, SPESP1, HOXC11, MIDN, ZNF382, ZNF529, PCSK7, ZNF70,
SOCS4, H3-3B, PRICKLE2, ADI1, CDC42EP5, HOXB2, TOX, FLOT1, GOLGA3, EIF2D, SRSF1, CEL, TACC3, GSK3B, KIAA1755, MSL2, MEGF11, DCP1B, QTMAN, GABRD, GSAP, IGDCC4, FGF13, NACAD, GMPR2,
SAXO3, CCDC57, FZD10, CARD11, AJUBA, OSBPL1A, LRRN2, UCMA, CDC42EP4, MDM2, SCRT2, RDX, NBPF10, SQLE, RAB15, TXNDC11, ANP32E, TNFSF12-TNFSF13, SPINT4, SFTPC, IGFBP6, ELMO3, APOLD1, PTPRZ1, CIMIP3,
FN1, RIPOR3, CITED2, MYH7, NRBP2, NLRC5, EMC3, ZFHX3, DENND1A, EFNB1, SLC45A3, MAP4K3, EIF6, SOCS6, SLC12A8, CD93, HES7, MTNAP1, RELL1, KAT6B, SLC24A1, GTPBP2, MAD2L1BP, CACNB4, TAPBPL,
ALKBH2, NTAN1, SCRT1, PTPN5, ELOB, SLC52A2, PPP1R3G, LMCD1, LARP1, ANTKMT, LCNL1, APOB, SV2C, ADGRB3, DEPDC4, BMP7, FAM90A23, DIP2C, PKD1, HMGCS1, AMELY, HBP1, RNF126, MMP24OS, MARVELD3,
TMCC3, CCDC85C, SLC35F2, RAB39A, HAPSTR1, DHX9, PALM3, IRF6, SH2D5, GSE1, PEAR1, ACTN3, ZDHHC24, COL4A4, FNDC4, XKR4, HPS1, KCNB1, WTIP, OSER1, BTC, BACH2, KCP, CCDC110, RPS6KA5,
DKKL1, WNT10B, MSH5, BAZ1B, SLC9A3, B4GALT6, IGFALS, TOP2B, C2CD2, SDHB, BARHL1, SIK2, TRAM2, GOLPH3L, TMEM265, VAX2, P2RX4, ALKBH4, LRWD1, CYP51A1, DVL2, RHEBL1, TFAP2A, STK24, CLIP2,
PARP11, PURG, WRN, KEAP1, ACSF2, MAP6D1, RNF223, CALCR, VAMP1, MAGEA9, MYBL2, DOCK9, BRD3, KRT24, OSTM1, RPRML, FARS2, LYRM4, OGA, CNIH3, SEZ6, ABO, CXXC1, SETX, RNF157,
FLII, ZFP92, NRTN, MALSU1, ZNF71, TRAM1, DVL1, GREB1L, TFDP1, YTHDC1, FKTN, ZCCHC14, PTPRCAP, NCKAP1, GLP1R, AP3S1, KLF6, HCFC1, FAM240B, COMMD7, NPIPA2, RAX2, MPDU1, CNTFR, FOXC1,
DEFB124, MAGEA8, NABP2, MYO10, TBX18, MAP7D2, CDH20, DNMT1, POLE3, JAG2, PARD3, AKAP9, ANGPTL4, SPNS1, CD302, CBX3, CLDN7, TAC3, IRX1, NDUFAF3, FBXL20, CLDN15, SNAP29, NT5C3A, GRB10,
CPNE2, GADD45A, HOXD1, SHOX2, CDK20, SOST, MTA1, B2M, CYS1, CHD1, PARP4, NUDT3, FBXL13, SLC6A9, PLCD4, ZNF791, SPESP1-NOX5, CERS1, KRT81, GTPBP10, OGDHL, RXRA, RGS18, PPP1R13B, ARFGAP1,
DUSP9, CDK2AP1, EPHA7, MMP9, PGGHG, AQP3, SUV39H2, ARPC5, ATG4B, THAP4, COMMD5, KCNN3, RNF216, WDR86, DYNC1LI2, SLC16A7, H1-0, ST3GAL1, LIN54, GDF10, P4HTM, PABPC4, OBP2B, TRIM62, THRB,
LIMA1, PDCD1, ZNF329, ZNF423, SOS1, EVI5L, METRN, BCL7B, PURB, ARHGEF2, SLC7A14, CARD10, SPTSSA, RALGPS1, CIPC, MAPRE3, NAT9, SLC38A12, SGPP1, MAN2B1, WDR83, POU3F2, PCDH15, FTCDNL1, RAB35,
ENTREP3, ASTN2, YY1AP1, SLC2A4RG, UBE2L5, RASSF1, TEX15, GXYLT1, BAHD1, PPP2R5E, VSTM2A, SH2B3, NPY5R, CKB, MTCL2, NR2C2, LEP, ZIM2, PEG3, TRPC4AP, PSMC6, GMEB2, PVALB, CRIP2, SLC35B2,
RNF228, GJD3, NEURL4, ZNF671, SPEG, SCN3B, NRCAM, MORC2, PPIL4, VGF, APLN, ERMAP, ANAPC13, SVBP, FLOT2, YES1, MEF2A, ABCG4, PPFIA1, CASQ1, TMEM121B, HAP1, MTPN, VAMP2, RRS1,
TNF, HBA2, ACADM, FBXO17, STUB1, KCNJ14, ZNF442, MAGI2, TSPAN32, FXYD5, THAP8, WDR62, RAB3A, SOX8, LMF1, ERI3, SLC7A2, METTL17, TTC7B, IDI1, SRSF10, CCDC6, GADD45G, PRR33, ZNF433,
HSD17B14, NKRF, MALT1, BSPH1, BNC2, SNAPC4, ETFA, TMPPE, GLB1, CELSR1, UHRF2, NRF1, CYP2W1, TRPC3, TPM2, COX5B, INHBE, ANKRD34B, KDF1, CADM1, FGD5, PDE10A, MAPK12, ADAP1, CXCL1,
DNAJC28, SLC22A17, AKAP8, KLF8, DOLPP1, MOSPD1, PCMTD1, PLEKHA2, FLNA, NSUN5, ZNF625, IQCN, SESN1, CEP57L1, NACC2, TMEM134, PTGR3, CLCNKA, GCAT, NPM2, TAMALIN, RTL4, LONRF1, CD24, SCAMP5

Link: https://ncbi.nlm.nih.gov/gene/283337
